# GO0043085 positive regulation of catalytic activity

Organism: Rattus norvegicus
Source: miEAA, miRWalk GO mature

microRNAs (6):
rno-let-7a-5p, rno-miR-1-3p, rno-miR-15b-5p, rno-miR-16-5p, rno-miR-18a-5p, rno-miR-290
